GO term: positive regulation of macrophage migration inhibitory factor signaling pathway
Species: Mus musculus
Database: Gene Ontology annotations
Description: Any process that activates or increases the frequency, rate or extent of macrophage migration inhibitory factor signaling pathway.
Identifier: GO:2000448
Synonyms: positive regulation of macrophage migration inhibitory factor signalling pathway; positive regulation of MIF signaling pathway
Parent terms: is a positive regulation of cytokine-mediated signaling pathway; is a regulation of macrophage migration inhibitory factor signaling pathway
Regulates: positively regulates macrophage migration inhibitory factor signaling pathway
Aspect: biological process
Evidence codes: IEA electronic annotation; ISO sequence orthology

Genes annotated directly (2):
- Cd74 (CD74 antigen (invariant polypeptide of major histocompatibility complex, class II antigen-associated)): involved in, IEA; ISO
- Cxcr4 (C-X-C motif chemokine receptor 4): involved in, ISO
